# fusogenic activity

Organism: Bos taurus
Source: Gene Ontology annotations
Aspect: molecular function
Evidence codes: IEA electronic annotation

The activity of joining two lipid bilayers to form a single membrane.

Genes annotated directly (3):
- STX11 (syntaxin 11): contributes to, IEA
- VAMP8 (vesicle associated membrane protein 8): contributes to, IEA
- VAMP4 (vesicle associated membrane protein 4): contributes to, IEA

Further genes annotated to more specific terms (32):
- ATL1 (atlastin GTPase 1)
- ATL3 (atlastin GTPase 3)
- BET1L (Bet1 golgi vesicular membrane trafficking protein like)
- BNIP1 (BCL2 interacting protein 1)
- GOSR1 (golgi SNAP receptor complex member 1)
- GOSR2 (golgi SNAP receptor complex member 2)
- SEC22B (SEC22 homolog B, vesicle trafficking protein)
- SNAP25 (synaptosome associated protein 25)
- SNAP29 (synaptosome associated protein 29)
- SNAP47 (synaptosome associated protein 47)
- STX12 (syntaxin 12)
- STX16 (syntaxin 16)
- STX17 (syntaxin 17)
- STX18 (syntaxin 18)
- STX19 (syntaxin 19)
- STX1A (syntaxin 1A)
- STX1B (syntaxin 1B)
- STX2 (syntaxin 2)
- STX3 (syntaxin 3)
- STX4 (syntaxin 4)
- STX5 (syntaxin 5)
- STX6 (syntaxin 6)
- STX7 (syntaxin 7)
- STX8 (syntaxin 8)
- USE1 (unconventional SNARE in the ER 1)
- VAMP1 (vesicle associated membrane protein 1)
- VAMP2 (vesicle associated membrane protein 2)
- VAMP3 (vesicle associated membrane protein 3)
- VAMP7 (vesicle associated membrane protein 7)
- VTI1A (vesicle transport through interaction with t-SNAREs 1A)
- VTI1B (vesicle transport through interaction with t-SNAREs 1B)
- YKT6 (YKT6 v-SNARE homolog)

Identifier: GO:0140522
Parent terms: is a molecular_function
Child terms with annotated genes: SNAP receptor activity (33); GTPase-dependent fusogenic activity (2)
